Disease: Charcot-Marie-Tooth disease type 4C
Species: Danio rerio
Database: Alliance of Genome Resources disease annotations
Description: A Charcot-Marie-Tooth disease type 4 that has material basis in homozygous or compound heterozygous mutation in the SH3TC2 gene.
Identifier: DOID:0110183
Synonyms: Charcot-Marie-Tooth disease, demyelinating, autosomal recessive, type 4C; Charcot-Marie-Tooth disease, demyelinating, type 4C; Charcot-Marie-Tooth Neuropathy, type 4C; CMT 4C; CMT4C
Parent terms: is a Charcot-Marie-Tooth disease type 4; is a autosomal recessive disease
Evidence codes: IEA electronic annotation

Associated genes (1):
- sh3tc2 (SH3 domain and tetratricopeptide repeats 2): implicated via orthology, IEA based on SH3TC2 (Hsa), Sh3tc2 (Mmu)
